multicellular organismal movement
Xenopus laevis, Gene Ontology annotations

Any physiological process involved in changing the position of a multicellular organism or an anatomical part of a multicellular organism.

Identifier: GO:0050879
Parent terms: is a multicellular organismal process
Aspect: biological process
Evidence codes: IMP mutant phenotype

Genes annotated directly (1):
- mak.L (male germ cell associated kinase L homeolog): acts upstream of or within, IMP PMID:16790480
